# range

Organism: Homo sapiens
Source: Harmonizome dataset GeneRIF Biological Term Annotations
Set type: biological term
Association: gene-biological term associations from literature-supported statements describing functions of genes
Measurement: association by literature curation

Genes (463):
ABCA4, ABCB1, ABCE1, ACACA, ACAT1, ACHE, ACO1, ACOT12, ACVR1B, ADD1, ADH1C, ADIPOQ, AGAP2, AHCY, AHR, AHSG, AKT1, ALB, ALDH5A1, AMACR, ANXA1, APBB2, APOA1, APOBEC3B, APOE,
APP, AQP5, AR, ASCL1, ATP5PF, ATRX, ATXN3, ATXN7, B3GLCT, BACE2, BAIAP2, BBS9, BCL2, BCR, BDNF, BRAF, BRCA1, C9orf72, CA2, CACNA1C, CACNA1H, CACYBP, CALB1, CALCA, CAPN10,
CARD14, CASP3, CCDC62, CCL11, CCL2, CCL27, CCN6, CCR2, CD1B, CD209, CD27, CD4, CD44, CD93, CDC42, CDH1, CDH16, CDH23, CDKN2A, CDSN, CGA, CHRNA4, CHRNA5, CHRNA7, CHRNB2,
CHST6, CIZ1, CLEC2D, CLOCK, CLU, CNBP, COL12A1, COL3A1, COL4A3, COL4A4, COL5A1, COL6A1, COL7A1, COL9A1, COL9A2, COL9A3, COMT, COPA, CR2, CRB1, CRIPTO, CRMP1, CRP, CRY2, CRYAA,
CRYAB, CSF1, CSF2, CTCFL, CUL4A, CX3CL1, CXCR4, CYP19A1, CYP1A2, CYP1B1, CYP2C9, CYP3A4, DCPS, DCX, DDX3X, DICER1, DISC1, DKK3, DMPK, DNTT, DRD2, DTNBP1, EDN1, EGFR, EIF2AK2,
ELN, ENPP1, ENPP4, EPAS1, ERCC2, ESR1, ESR2, EZR, F10, F13A1, F13B, F2, F3, F8, F9, FAM111A, FBN1, FCN3, FGF10, FGF23, FGF3, FGFR3, FH, FLT1, FLT3,
FMR1, FN1, FOLR1, FPR2, FTO, FUS, G0S2, GABBR1, GABRA4, GABRB3, GABRG2, GAD1, GAD2, GALT, GCG, GCK, GGCT, GHRL, GJB1, GJB2, GNB1, GNB2, GP6, GPER1, GPLD1,
GPT, GUCA1A, GUCY1A2, GUCY2C, GZMB, H2AX, HBA1, HBZ, HCAR2, HDAC1, HDAC8, HGF, HIF1A, HIF1AN, HLA-A, HLA-DRB1, HP, HPCA, HS3ST2, HSPA1A, HSPD1, HSPG2, HTR1A, HTT, IAPP,
ICOSLG, IFIH1, IFITM1, IFNL1, IFNL2, IGF1, IGF2, IGHV4-59, IHH, IKBKG, IL10, IL17A, IL18, IL1B, IL2RA, IL31, IL33, IL34, IL4, IL6, IL7R, INHBB, ITGAM, JPH1, JPH2,
KCNA4, KCNH2, KCNJ6, KCNMA1, KCNQ1, KCNV2, KDR, KIR3DL1, KIT, KLRK1, KPNA2, L3MBTL1, LAMB2, LCE1A, LCE1B, LCE1C, LCE1D, LCE1E, LCE1F, LCE2A, LCE2B, LCE2C, LCE2D, LCE3A, LCE3B,
LCE3C, LCE3D, LCE3E, LCE4A, LCE5A, LEP, LMNA, LNPEP, LPA, LRP1, LUC7L3, LUZP4, MAP1S, MAP2K1, MAPT, MASP2, MBD4, MC1R, MCL1, MDK, MECP2, MED12, MELK, MET, MGAT5,
MID1IP1, MIR181A1, MIR27A, MIR34A, MIR451A, MIR98, MIR99A, MKNK1, MLLT3, MMP3, MMRN1, MPZ, MSTN, MTHFR, MTOR, MUC1, MUC16, MYBPC3, MYC, MYCN, MYOC, NCOA3, NELFE, NEWENTRY, NF1,
NFKB1, NHERF1, NKX3-1, NLGN1, NLRP12, NOS1, NOS2, NOTCH1, NOX4, NPM1, NPPB, NR0B1, NR1I2, NR5A1, OCA2, OLFM4, OPA1, PCCB, PCSK9, PF4, PGR, PGRMC1, PHYH, PIK3CA, PIN1,
PKMYT1, PLPP3, PMP22, PNLIP, PNP, PNPLA2, POC1A, POC1B, POLG, POMC, PRAME, PRKAA2, PRKN, PRKRA, PRNP, PROCR, PRODH, PSCA, PSEN1, PSEN2, PTEN, PTH, PTPRC, PTPRJ, PTX3,
RABIF, RAC2, RAPGEF3, RBM25, REEP1, RET, RGS2, RHOA, RHOH, RLN3, ROR1, RPGR, RPS19, RUVBL2, RYR1, S100A9, SACS, SAMHD1, SCN1A, SCN2A, SCN5A, SELE, SELPLG, SERPINE1, SGK1,
SHH, SHOX, SKP2, SLC2A9, SLC39A4, SLC6A2, SLC6A4, SLC9A1, SLFN11, SLX4, SNCA, SOCS1, SOCS3, SOD1, SOS1, SOST, SP110, SPAST, SPN, SPP1, SPRY2, SPTA1, SPTB, SQSTM1, SRC,
ST14, ST7, STAT1, STAT2, STAT3, SYK, TARDBP, TAS1R3, TDG, TGFB1, TGFB3, TGM1, TIMP1, TIMP3, TLR1, TLR10, TLR2, TLR3, TLR4, TLR5, TLR6, TLR7, TLR8, TLR9, TMBIM6,
TMPRSS11D, TMPRSS2, TNF, TNFRSF1A, TNFSF10, TNFSF11, TNFSF13B, TNFSF18, TNNI3, TNNT2, TP53, TP63, TRIM28, TRIM5, TRPC6, TRPV6, TSHB, TSHR, UGT1A1, UNC45B, USP18, VASP, VEGFA, VHL, VIP,
VKORC1, VTRNA2-1, VWF, WAS, WASF1, WDR62, WIPI1, WT1, XAGE1B, ZAP70, ZEB1, ZFP57, ZNF350
